Set: Myelofibrosis
Species: Homo sapiens
Database: Harmonizome dataset DisGeNET Gene-Disease Associations
Description: A myeloma that is located_in the bone marrow which results_in bone marrow being replaced by fibrous (scar) tissue. (Human Disease Ontology, DOID_4971)
Link: https://www.disgenet.org/browser/0/1/0/C0026987
Set type: disease
Association: gene-disease associations curated from genetic association studies
Measurement: genetic association by data aggregation from genome-wide association and other genetic association studies

Genes (168):
FGF2 ZMYM2 SOCS3 EBI3 SPARC STAT1 PDGFRA NCOR2 THY1 NXT1 MAGT1 GLI1 HMGA1 FN1 TGFB1 NRAS GFI1B PLK1 PTHLH IFNA2 EDA ALPP MYOM2 TLR4 IDH1
ATN1 MMRN1 ABL1 TNFRSF11B CXCR4 CDKN2A HMGA2 STAT3 IL1B RARS1 THPO IFNA13 PIK3CB CASP9 MAPK8 STS NBEAL2 CIP2A CASP8 APEX1 WNT1 INTS2 HSPB2 CXCL8 HPGD
FLT3 PIK3CA MPL AURKA SNRPF IAPP TAC1 KIT SLCO2A1 STAT5A PAEP TAL1 XRCC1 SHOC2 AKR1C4 INTS1 IFNA1 VDR THBS1 TBK1 PTH CHIT1 SRSF2 FZD2 HSPB1
ETV6 BMF CSF3R SELP NFE2L2 EPO ASXL1 SCT ALPI CSF3 MPIG6B PRSS27 LIG3 LOX HMGXB3 HSPB3 CDK2 SCLY GABPA BMP6 PIK3CD TGFBR1 IL18R1 NOG MYB
GATA1 FLT1 BORA FXYD5 RPS14 TNFRSF1B ALB IFNG ABCB1 VEGFA CRP NFE2 PRB1 RUNX1T1 SGSM3 AKT1 MMP8 MVD PDGFRB CALR TET2 BCR VPS45 JAK1 PYCARD
IDH2 WT1 IL1A IL2RA CD47 RARB HP DAPK1 MRPL28 RUNX1 NR3C1 CDKN2B THBS2 ELN LEPR SUB1 CXCR2 SPP1 CTNNB1 FGF3 SOAT1 DERL1 TBC1D9 CUX1 LEP
KRT7 IL1RN SF3B1 TPO DNMT3A XIAP CD34 CD177 CHI3L1 PIK3CG CXCL12 EZH2 JAK2 TNF TP53 STAT5B SETBP1 IRAK1
